Organism: Saccharomyces cerevisiae S288C
Source: Gene Ontology annotations
Aspect: molecular function
Evidence codes: IBA biological aspect of ancestor; IDA direct assay; IEA electronic annotation; RCA reviewed computational analysis

Genes annotated directly (3):
- YMR085W (uncharacterized protein): enables, IBA; IEA
- YMR084W (putative glutamine--fructose-6-phosphate transaminase): enables, IEA; IBA
- GFA1: enables, IDA PMID:2656689; IEA; IBA; RCA (part of UDP-N-acetylglucosamine biosynthetic process; occurs in cytosol; has input beta-D-fructofuranose 6-phosphate; has input L-glutamine zwitterion; has output D-glucosamine 6-phosphate)

GO term: L-glutamine:D-fructose-6-phosphate transaminase (isomerizing) activity
Catalysis of the reaction: D-fructose 6-phosphate + L-glutamine = D-glucosamine 6-phosphate + L-glutamate.
Identifier: GO:0004360
Synonyms: glucosamine-6-phosphate isomerase (glutamine-forming) activity; glutamine-fructose-6-phosphate transaminase (isomerizing) activity
Parent terms: is a amino acid transaminase activity
